TFDP2 (transcription factor Dp-2)
Homo sapiens, ChEA3 tissue library, endocrine glands

Content: genes co-expressed with the factor in samples of this tissue

Co-expressed genes (300):
TUBBP6, AP5S1, MBD5, SOX6, ZNF546, IBA57, ZMYM6, CSPG4P12, CCDC38, FAM9C, USP15, CDH8, MLLT3, NPM1P39, MS4A10, TCP11L2, AC004019.10, ACSL6, ELOBP1, SLC17A4, SULT1C5P, RP13-492C18.2, RPS23P8, RP1-99E18.2, MED18,
RP11-350E12.5, CTD-2313D3.1, H3C4, CCDC163, NPM1P25, AC079753.4, RP11-270C12.3, KLHL34, AC074019.2, EEF1A1P27, ICAM4, ABCC13, RP11-82H13.2, AHSP, SVBP, SPTA1, SLC25A38P1, ZNF43, CD46P1, CCDC122, GPR22, ARG1, SDE2, CCDC13, ZNF566,
RP11-42O15.2, NOL4, GYPB, HBM, RBM20, RP11-47F1.1, PDCL2, CIBAR1P1, PCDHA5, CLIC4P1, EPB42, SDCBPP3, RP11-363H12.1, TRIM10, RAD17P1, CT45A6, RP11-76H14.2, SEMG2, RP11-791G16.2, TSPO2, RP11-700F16.2, ERICH3, RP11-428F18.2, MTCYBP22, AC068044.1,
COPS8P2, ELAVL3, BTNL2, FECH, MEIKIN, OSBP2, ZNF732, RPL12P30, RP11-347H15.5, KSR2, AC007040.11, GS1-542M4.3, SEPTIN14, ST6GALNAC1, VN1R48P, CA8, RP11-1018J11.1, FRG1FP, HIGD1AP16, CCRL2, RHAG, TRBV5-1, TMCO5B, CR1L, MAEL,
HNRNPA1P41, PAX4, GYPE, AC136612.1, AC005086.1, FTLP15, RP11-402J6.3, UPK1B, TPRXL, GPLD1, CYP1A2, H2AZP3, RP1-102E24.1, RP11-64D22.1, SMIM45, SERPINI1, DMRTB1, NMUR1, AL513412.1, AC019129.1, RP11-147K6.1, FTH1P20, SMIM5, RP11-6K23.1, SACK1E,
CTC-756D1.1, NKPD1, PHOSPHO1, HERC2P9, NPAP1, GPHA2, AIRE, MOSPD1, SLC1A6, CRYZL1, TMEM170A, GYPA, CCNDBP1, IQCF1, RP11-29O13.1, HOXB13, RP11-617J18.1, SLC4A1, COL19A1, FAM162B, RAD52, NPFF, DDX43, TAT, UBBP5,
DCUN1D1, VAV1, NDUFB4P11, TRIM52, AC074121.4, BPGM, LYL1, ESX1, DYDC2, MED21, SEPSECS, EEF1A1P31, GRIN2B, ABCG2, ZRANB3, TVP23C, PTGES3P3, STK31, E2F2, RP11-44F14.1, DNAJC28, EFCAB8, CYP4F62P, INO80C, CD300E,
NR6A1, IPO8P1, LRMDA, ERMAP, FMO3, LLNLF-187D8.1, MOB1B, RPAIN, HMBS, RPL30P4, ARL11, SMIM31, RPS6KA6, RNF19A, ZCWPW1, OR8B5P, OR4A14P, METTL21A, ZNF23, CYP2C19, RP11-134E15.2, ANKRD55, CTD-3092A11.1, SLC3A1, CCDC66,
SLITRK2, FRMD1, LCA5L, ZNF534, ACTG1P21, EMC3-AS1, IL5RA, SSTR2, CYP3A5, RP11-290O12.1, H1-12P, ZBTB8A, OTC, CDX1, CT47A12, ATP8B3, DDX4, MIGA1, GAB1, TMCC2, LRRC19, RNF122, PIM1, PIAS2, CEACAM22P,
ESRRB, CRIP3, RPLP0P7, VWCE, KLB, ELOA2, DPCD, ZNF70, STAG3L2, MPP1, NKAP, MCUR1, NFE2, MOB3B, LRRTM2, HMGN1P14, LINC03040, RPS3AP25, PGM5P2, RP11-462B18.1, ZNF24, SCRG1, TRIM71, CCDC200, SPINK9,
LUZP4, AC098614.2, GIP, HBQ1, TPM4P1, SENP7, NARF, SLC7A3, RP3-468K18.7, ZNF501, ZNF98, RPL7P24, AC074141.3, SLFN12L, DNAAF6, SLC8A2, SLC22A4, RP11-111M22.2, PLD5, CHST5, GRAP2, USP8, THG1L, MSI1, FLACC1,
RP1-34L19.1, FGD4, STK33P1, AIPL1, C15orf40, TNRC18P3, USP32P2, ASF1A, GCLC, ZNF397, SFI1, DCAF12, KLRD1, ZNF746, HOXB5, KRIT1, BLVRB, RP11-43P5.1, EMSY, MYOG, ARK2C, DFFB, FLRT2, TRIM23, MOGAT3
